GO term: regulation of germ cell proliferation
Species: Caenorhabditis elegans
Database: Gene Ontology annotations
Description: Any process that modulates the frequency, rate or extent of germ cell proliferation.
Identifier: GO:1905936
Parent terms: is a regulation of cell population proliferation; is a regulation of multicellular organismal process
Regulates: regulates germ cell proliferation
Child terms with annotated genes: positive regulation of germ cell proliferation (4)
Aspect: biological process
Evidence codes: IGI genetic interaction; IMP mutant phenotype

Genes annotated directly (8):
- apx-1 (Anterior pharynx in excess protein 1;Delta-like protein;EGF-like domain-containing protein): involved in, IGI with lag-2 PMID:19502484
- atx-2 (Ataxin-2 homolog;Sm domain-containing protein): involved in, IGI with fem-1 PMID:15342467; IGI with fem-3 PMID:15342467; IGI with gld-1 PMID:15342467
- fem-1 (Sex-determining protein fem-1): involved in, IGI with UniProtKB:G5ED29 PMID:15342467
- fem-3 (Sex-determination protein fem-3): involved in, IGI with UniProtKB:G5ED29 PMID:15342467
- gld-1 (Female germline-specific tumor suppressor gld-1): involved in, IGI with UniProtKB:G5ED29 PMID:15342467
- glp-1 (glp-1/Notch intracellular domain): involved in, IGI with hecd-1 PMID:25552605
- hecd-1 (E3 ubiquitin-protein ligase;E3 ubiquitin-protein ligase hecd-1): involved in, IGI with glp-1 PMID:25552605
- lag-2 (Protein lag-2): involved in, IMP PMID:19502484

Further genes annotated to more specific terms (2):
hop-1 pab-1
